Organism: Mus musculus
Source: miEAA, miRWalk GO mature

microRNAs (4):
- mmu-miR-30e-5p
- mmu-miR-541-5p
- mmu-miR-136-5p
- mmu-miR-26a-5p

microRNA set: GO0030904 retromer complex
